Organism: Mus musculus
Source: miEAA, miRTarBase mature

microRNAs (2):
mmu-miR-9-5p, mmu-miR-15a-5p

microRNA set: Maea
